GO term: positive regulation of CD4-positive, alpha-beta T cell activation
Species: Macaca mulatta
Database: Gene Ontology annotations
Description: Any process that activates or increases the frequency, rate or extent of CD4-positive, alpha-beta T cell activation.
Identifier: GO:2000516
Parent terms: is a positive regulation of alpha-beta T cell activation; is a regulation of CD4-positive, alpha-beta T cell activation
Regulates: positively regulates CD4-positive, alpha-beta T cell activation
Child terms with annotated genes: CD4-positive, alpha-beta T cell costimulation (1); positive regulation of CD4-positive, alpha-beta T cell differentiation (18); positive regulation of CD4-positive, alpha-beta T cell proliferation (2); positive regulation of T-helper 2 cell activation (1)
Aspect: biological process
Evidence codes: IEA electronic annotation

Genes annotated directly (1):
- MAMU-DRA (major histocompatibility complex, class II, DR alpha): involved in, IEA

Further genes annotated to more specific terms (20):
- NCKAP1L (NCK associated protein 1 like)
- MALT1 (MALT1 paracaspase)
- NLRP3 (NLR family pyrin domain containing 3)
- RARA (retinoic acid receptor alpha)
- TGFBR2 (transforming growth factor beta receptor 2)
- SOCS5 (suppressor of cytokine signaling 5)
- AP3B1 (adaptor related protein complex 3 subunit beta 1)
- SOCS1 (suppressor of cytokine signaling 1)
- PRKCQ (protein kinase C theta)
- ANXA1 (annexin A1)
- CD81 (CD81 molecule)
- NXPE3 (neurexophilin and PC-esterase domain family member 3)
- KLHL25 (kelch like family member 25)
- ZBTB7B (zinc finger and BTB domain containing 7B)
- BRD2 (bromodomain containing 2)
- PRKCZ (protein kinase C zeta)
- OPA1 (OPA1 mitochondrial dynamin like GTPase)
- IL18 (interleukin 18)
- EP300 (E1A binding protein p300)
- IL23A (interleukin 23 subunit alpha)
